# POU5F1 (POU class 5 homeobox 1) (part 8 of 9)

Organism: Homo sapiens
Source: GTRD 20.06
Method: at least one ChIP-seq meta-cluster of the factor in the promoter, -1000 to +100 bp from the transcription start site

Bound genes, continued:
AC016396.2 TFAM TCP11L2 NFE2L1 MAP1LC3A IFT57 GPR33 PGCKA1 USP20 LOC105375070 SYT8 PIGM EPB41L2 MUC15 ACADM FBXO34 ZNF598 VCP RPUSD1 GPR108 POLI RNA5SP246 HMMR POFUT3 AC009686.2
ENSG00000256951 TJP1 ACP6 PLS1 HPN ENSG00000280607 SYN1 BCO2 AC090692.1 SEMA4A FAM13C ENSG00000255291 MRPL15 CYP2U1 HYI-AS1 HCN3 GPR137C PRR15L LOC124900372 NCSTNP1 IRF2BP1 ABCF1 SYTL5 MCEE LINC02304
SUV39H2 SFRP4 NIPSNAP3A Z94721.1 NOS3 LINC02532 SEC22A SUGCT-AS1 AL034548.1 ZNF561-AS1 DPM3 ENSG00000273025 SIX5 KCNQ4 KLC4 MIR6870 MS4A18 RAD51 RN7SKP154 PPP1R3F RPRD1B NLK ENSG00000271558 ACSBG1 DIAPH1-AS1
ADAMTS18 UBE2B LIN54 NUFIP2 PCDH9 AC009087.1 MX2 SIK2 ENSG00000220515 ENSG00000280403 OGFOD1 ENSG00000283269 SMOC2 SPAG6 LOC391768 ENSG00000274167 TRIM28 GSX1 TRAM2-AS1 CD99 JADE2 MIR6090 AGBL1 SLC25A1P5 CACNG2
CDK7 ENSG00000273851 CEP76 IPO8 MAVS ENSG00000237879 ITGB1 MAPKAPK2 SMUG1 YKT6 RIT1 LINC00229 EIF1B ENSG00000261239 PXK KCTD16 RBM33-DT DLL4 PAPPA-AS1 AL445223.1 AP001109.1 STAT5A MCCC2 CYP27C1 LOC646548
MAP4 PIGG IL17C ENSG00000224162 NSUN6 FKBPL LOC124900553 ATP7B ZNF549 MISFA ENSG00000259632 MIR194-2HG RPS18P2 MYORG DGKI SLC27A3 ENSG00000283618 ZSWIM7 ENSG00000105694 RAN WNT16 ENSG00000262818 CHCHD3 TEC LAMTOR1
IFTAP LOC100420683 DACH1 AC079610.1 SLC25A48 NFIC ZBTB21 PSMA7 MIR4497 LINC01703 EIF3LP2 IPO4 AC121338.1 YAP1-DT ENSG00000256704 LOC105371508 CBFB ORC4 ANKRD49 METTL5 NDNF AC022447.6 ITPRIP CCT6P2 GPR158
MKRN1 AC002310.2 IL36RN USP48 AC004160.1 NKD1 ENSG00000253507 ZCCHC4 ENSG00000272259 ENSG00000250568 GPX1 FOXK2 AGAP2 SLC30A8 MYT1L MLF1-DT TBC1D29P IL17D SCGB2B2 IQANK1 ENSG00000229421 ZFP3-DT SRRM3 COX19 IQCK
TMEM106C DSC3 AIG1P1 ADGRB3 ENSG00000257681 AFG3L2 EPCIP-AS1 CAV1 ECT2L ANOS1 ZNF217 LINC02877 PRKCE PLEKHO2 HK3 LYNX1 AL132655.2 LINC02762 AF230666.1 AZGP1 HIF1A PDXK CEP170 TNFRSF13C ABHD12
CSH2 ENSG00000223586 ZSCAN9 DDX42 AC108472.1 ENSG00000279174 ZNF446 MPHOSPH6 COQ2 AL512625.2 ENSG00000267662 AC006511.4 IVNS1ABP ADAMTS10 ZNF823 NMRAL1 SNAP25-AS1 CLEC5A ZNF34 STX11 KLK6 ENSG00000265690 NEU1 ENSG00000240761 LRP1
MTND4LP13 LOC124907978 ENSG00000254855 TRMT44 AL157371.1 CYP27A1 PLCH2 ENSG00000230690 OXSR1 RTEL1-TNFRSF6B ENSG00000236200 LRIG2 ZSCAN5A-AS1 LOC101927847 DSN1 CSNK1G2 LINC01550 KIF22 TRIM14 GJC3 BABAM2 ST7L STIP1 REC8 IRX6
ENSG00000232912 AC069185.1 PHACTR2P1 AC022164.1 AL139280.1 ENSG00000213875 AC010485.1 SFT2D2 MTCYBP43 RMST AP000487.2 SYF2P2 ENSG00000224452 ENSG00000177261 AL592424.1 HHATL RYK CYP3A5 SPINT1-AS1 LINC03146 LINC02205 LOC105375851 SS18L1 RPL38 MAP1LC3B2
LRRC61 LIMS1 ENSG00000270954 NTPCR LOC101927769 SUMO3 MRPL34 ENSG00000233871 FNDC11 TRBV2 ZNF79 GDF6 LHFPL3-AS1 CRYZL1 MAPK12 MTFMT RPL37P14 S100Z RNY3P9 NUP43 LOC100420775 MXD4 LOC101926964 RCAN3 LINC02112
KIF7 STAG1 CCDC92 GSTO1 KRTAP4-6 ZNF475 AC002470.1 ENSG00000274915 PHF6 DSP FRG1CP LOC100419458 CCDC150 MIR1179 ADAMTS2 ERVW-1 ZNF610 STARD6 LOC124900209 LINC01750 GPR83 TILRLS LINC03110 TOB2 DSEL-AS1
INPP5E SIRT5 PPP2CB PICK1 MTND5P11 NDST2 TMPRSS11CP ENSG00000228790 ENSG00000260688 TET1 ENSG00000268889 DSC2 FBN1 DNAJB5-DT AC079352.1 RNA5SP187 GORAB SDCCAG8 MARVELD3 EIF2AK2 TUBE1 KRT6C AGPAT3 GAPVD1 ZNF580
AC111170.1 BRINP3-DT SYVN1 ENSG00000256518 OR52E5 ENSG00000223653 GSTA5 SELENOK RNU6ATAC32P PLAC8 ENSG00000262001 DHX40 MARK4 ENSG00000223745 SHOC2 LHPP TRAPPC6A NPAP1 C18orf54 GP5 ARHGAP23 SMARCE1 RNA5SP411 RASSF5 PXT1
DNAJC5G ENSG00000280040 PTMS AL359979.1 PLOD1 ENSG00000253676 LOC100420880 CNGB1 MIAT H2AC11 GLIS2-AS1 CHAC1 KCNH4 LDHD MYO1B-AS1 MTCYBP12 PPHLN1 ENSG00000255581 ENSG00000228953 DHX35 GALNT10 NUDCD2 DRD4 RFX4 NFKB2
CKAP4 TBX10 KAZALD1-DT GPAM ARHGAP17 RFX1 H2AC13 SAG ATP6V1C1 TTPA BEAN1-AS1 MED29 SNORA48 NBEA SUMF2 NDUFA12 RCOR1 DENND1A ENSG00000279584 ENSG00000214189 CLPTM1 ENSG00000228323 DGKG TTF2 GUF1
SNRNP48 STAP2 TANGO6 AC011461.1 ABCA7 AL138966.2 TMEM79 SPMIP2 TMEM59 PCDHGA8 ENSG00000263884 LOC105370670 ENSG00000281881 ENSG00000264458 LOC105372244 ARID3A FAUP4 IL36B MRPL4 LRCH4 SSPOP CDC16 ENSG00000272981 LOC124900327 CXXC5-AS1
ENSG00000244199 RAB39A ENSG00000282413 BMP6 LINC03011 MIR5692B KIF16B AK1 FLNB SNORA74 AL110115.2 CCM2 WLS RPS3P2 ACCS AC073896.4 DLST ZNF516-AS1 COL6A1 TCHP PMPCA LOC101927131 AVP JPH4 XPO7
MIR648 ENSG00000267676 PAIP2 FOXO3 BCO1 WNT2B ENSG00000259753 QRFPR FAM241B LRP11 ENSG00000237092 LINC01625 CNKSR2 MEF2D PUS7 PSEN2 RNF34 ENSG00000151611 RPS6KA1 WDR17 HERC1 AL139288.1 LOXL2 C16orf95-DT ENSG00000219487
PFDN1 C8orf44 AL157832.1 ENSG00000234518 SNX7 AC079328.2 CD109 KBTBD3 ALOX12P2 ENSG00000258285 RNU4-60P DDX3X MIR4716 CD4 AC034238.2 COL11A2 NEK11 ENSG00000218986 RPL30 PAPSS2 TRIM69 NUTF2P4 EOLA1 NGF ENSG00000272146
AC018926.2 ENSG00000258529 ENSG00000228704 AC115618.1 SYS1 TMT1A AKAP7 GLIPR1L2 RAP1GAP2 CEP68 HGS ZNF142 RNF217-AS1 SPAG7 CNIH1 ENSG00000226564 RYR2 PRR29-AS1 PENK-AS1 ZNF14 FOXJ3 TRMT11 MIR1915HG LINC00908 EFHB
PI4KA TMEM167A FZD6 TOMM40 NPM3 ECD CBR1 ZBTB38 WTAP OTX2-AS1 MINDY4 CDK5 Z99572.1 HEMK2 EBF3 MIR6821 ZFAND2AP1 DNPH1 PMF1 RN7SKP39 OVOL1-AS1 GNAO1-DT ENSG00000282968 PRIM1 LOC124900521
ENSG00000267146 AP000894.4 ENSG00000206549 ENSG00000255139 PAQR9 AL359258.2 ENSG00000224059 ENSG00000229704 DNAJC2 DPH3 AL589843.1 CDK19 RNU6-84P RPLP2 DDX52 ZBED5 TSSK3 ZNF644 NIFK-AS1 ITIH3 ZNF436-AS1 NUTF2 CELF3 CAMK2D ECH1
MIR5194 GP1BB LINC02643 ENSG00000258531 KIF4A HIPK1 HDHD2 ENSG00000254678 PRKAB1 CSRNP2 GFI1 HARS2 MBD1 ENSG00000229766 BALR6 ENSG00000224260 ALKAL2 TUBGCP6 ENSG00000243995 ZFAND2A PLEKHB1 GLOD4 CCDC186 AC091814.1 SUCLG2
LOC105375050 AP001136.1 SCARB1 TRIM44 GART RNU6-1097P LOC100419775 WDR43 DNAAF19 LINC01923 ETV3 D21S2088E TGDS PTS YIPF1 PRRX1 AL645939.4 IGFBP1 ENSG00000252852 CDON CAAP1 AC009570.1 LRRC3B SNORA16A BSX
FN1 SCARA3 AP004609.1 PITX1 SAXO1 AL162431.1 ENSG00000275414 MBL1P C1QTNF6 CASTOR3P OSBPL6 FBP1 RUSC1 TRIM46 ENSG00000235082 PRR29 ATP2A1-AS1 ICAM4-AS1 LOC729732 MRPL35 TBX6 HES3 CCDC141 LOC105375781 AURKAIP1
AC099508.2 MYOM3 KRABD2 SLC6A20 ENSG00000269787 ENSG00000283695 MIR4488 NDUFB10P2 P3H2-AS1 GCAT ENSG00000279410 SERPINI1 GRAMD2B POMT1 TPH2 PTENP1-AS HMGN5 IER3 KLRG1 NOP16 E2F8 MTCO3P23 CDX2 RPL10P15 BTBD3
ARHGAP20 PLA2G2A NANOG EEF1AKMT1 RPL29P34 AKAP1-DT ENSG00000270996 AC090150.2 EDARADD TMEM116 NOVA1 ASPHD1 SH3TC2-DT AC091212.1 SLC12A8 ITGA7 ENSG00000254635 ENSG00000249240 RN7SL356P JMJD7-PLA2G4B TGFBR3L AC025280.2 ANXA2R-AS1 METTL6 GSX2
AC010907.2 ZNF112 LAMP5 POLR2L L3MBTL3 AC011120.1 SLC24A1 HTATSF1 PRDM5 SLC25A32 TM6SF1 AC092574.2 CNR2 RPL26L1 LOC124900430 LILRA5 CALB2 HOXA11 ZSCAN16-AS1 AC006159.1 RNY1P3 CHRNA4 TEAD1 AC090993.1 ENSG00000236480
MTFP1 ENSG00000273570 AC012038.1 PHLDB2 AC068473.5 KPRP ENPP1 NPM2 SNORD115-11 TMED7 CNTD1 WDR7 PTPRN2 RN7SL288P CHST10 ENSG00000231750 AC008734.2 HLA-Z XKR4 EPG5 PCCB RN7SL49P MPC1L ENSG00000261575 AC105460.1
AC009262.1 ENSG00000268620 GATM ETHE1 HMGB1P32 ADGRA3P1 ENSG00000269954 CDK15 ZNF548 COMTD1 AC004771.4 OVOL1 ACOT11 PPP2R3A SPDEF MYOM1 SBNO1 PPP1CA ENSG00000224535 ENSG00000229671 LINC01770 ZNF48 CCDC174 C9orf47 MIR5787
FZD3 ENSG00000228340 GLS PRDM4 MISP3 ENSG00000279386 ENSG00000272525 ENSG00000267570 ENSG00000231795 SEC61A1 AC002128.2 STAU1 SMKR1 RPLP1 ENSG00000251569 RBM4B FOXI1 COL9A2 RNMT RNU7-183P HSD17B1 SAXO3 ENSG00000228492 NAXEP2 ACTBP1
TMC1 MAP3K2 RPLP0P2 ENSG00000280778 TNXB MIR3130-1 FGD5-AS1 CBLN3 MRPL36 ENSG00000279227 ENSG00000248180 ENSG00000231967 LOC107985532 CYP2C18 COTL1 FAM24B APCDD1L-DT ATF7-NPFF ENSG00000279542 G0S2 ZNF184 ENSG00000263368 AC063962.1 ENSG00000255517 ENSG00000279739
ISM2 RCC2 AC068768.1 ARMC3 CLGN ADCY8 GALE STARD5 UPP2 PYGM CASP8AP2 CLTA ENSG00000206144 ASCC1 ERC1 DBF4 SMTN WDSUB1 NAPEPLD DORIP1 KRTCAP3 AC012557.1 VPS25 ALG11 ENTPD3
CD9 MT-CO1 ZNF683 ABCG1 TM4SF4 PREPL FIGNL1 GCDH ZNF155 MIR34C ENSG00000272162 SMYD1 ENSG00000250316 PDE2A FAM169A BRMS1 ENSG00000242152 ENSG00000259992 CAPN14 CHURC1-FNTB TSNARE1 ASIC3 AL445190.1 MIR4632 TSC22D3
ENSG00000215146 MIR7853 KCNIP1-OT1 RNA5SP531 GPRASP1 ENSG00000232491 UTP15 SLC25A5-AS1 MTCO1P49 SNHG11 SEPHS1P6 DBT SRSF5 SHROOM1 SLC25A31 TSPAN18 NUBPL LINC00552 MT1JP TMEM217 RPL6P30 ANKRD36BP2 PCSK1 AC092720.1 ENSG00000265179
RNU2-52P CASKIN2 ENSG00000244649 AC008608.2 AL355607.1 GDAP1L1 MRPL27 RAB13 C6orf58 AC006581.2 AC073343.2 AL161669.3 ACTN4 CTF1 HSPD1P10 CLTC NIBAN2 HECTD2 AC093484.2 CHKB RTEL1 UPF2 IBA57-DT HORMAD2-AS1 OR6A2
TTC28 CYP2B7P ZNF837 ZNF524 ENSG00000253535 RBKS PARS2 OR52K3P ENSG00000260669 SKI ENSG00000249735 FRMD8 ENSG00000279100 SPON1 FN3K ASTN1 PSMB11 SH3D19 LCN10 PAK1 GAS1RR CHAF1B EGFLAM AC010198.1 ENSG00000267325
TMEM63A ENSG00000235058 RUNDC3A AC011287.1 SDHA ZDHHC6 IQCH AL513320.1 CCND1 DOCK9 RGL3 ADISSP COASY CLEC2B SEMA4D MT-RNR2 RUNDC1 ENSG00000250762 FEM1A SNORA47 ENSG00000257808 ALG14 CCDC39-AS1 C14orf39 ENSG00000251552
TPPP ZNF792 SAT1-DT GRM5P1 APP-DT FN3KRP ZNF252P-AS1 RRAGC-DT AMIGO2 Z83851.1 ENSG00000249773 SFTPD MCCC1 ZFP64 LPP-AS2 RER1 HYAL1 CRH Z97989.1 ZNF75A ZNF33A TOMM34 RTCA CAMSAP1 ENSG00000260005
DRG1 ENSG00000230918 UGT1A13P SBSPON ENSG00000253920 MRPL49 NAGS ENSG00000166848 ODF2 TTTY13 ENSG00000275339 OR10G2 NUS1 USP47 EN1 KIF23 MIR3613 ENSG00000268870 PSMB4 NPHS2 TTC23L DCHS1 CEP15 KIF3A ENSG00000225760
ACTL8 ENSG00000220267 CDH3 ENSG00000186854 AC011498.1 DNAJB11 CXorf38 ENSG00000279930 ZCCHC7 TRPM6 SCFD1 ENSG00000272869 ENSG00000273618 CDHR4 SLC35B1 ENSG00000271119 ENSG00000276923 GAA AC010680.1 AMBRA1 ITPRIPL2 ENSG00000257643 MIR6853 NUB1 ENSG00000256943
STK3 VILL L3MBTL4 MIR132 MYOCD-AS1 MIR4437 C12orf57 AC073314.1 ENSG00000276210 RNU6-933P MSTO1 AC005730.3 EPB41 CCDC3 VCF2 SNORD1C ENSG00000280028 ENSG00000235214 FCRL3 LCORL LOC105372143 ENSG00000220804 ALDH1A1 ENSG00000259555 ENSG00000283123
ADCK1 RN7SL760P RN7SL832P AC009487.1 RNA5SP116 NKAP NUMBL CEACAM7 EFTUD2 ITGA10 ENSG00000283356 DPEP2 LINC01270 MED12 CCDC33-AS1 UBXN10 ENSG00000229948 EXOSC6 PCNX4-DT TM2D2 ENSG00000224594 LARP7 TGIF1 PHLDB3 RWDD1
DGKH ENSG00000281010 TMEM256 PIK3CA-DT LINC02010 ENSG00000255293 RNU7-54P MND1 ALG1L10P LIPT2 RNU6-525P ABI3BP APOBEC3D SRGAP3 LOC101927708 ENSG00000246877 PAXBP1 ENSG00000247199 ENSG00000234688 MNX1 LINC01260 RBBP7 FTLP18 ARIH2 CDK13
ENSG00000213770 MAPKBP1 ACVRL1 AL031595.2 C3orf86P ELF4 ENSG00000227946 DSEL SLC10A4 COXFA4L3 ITM2C UNKL-AS1 TSNAX-DISC1 GPR158-AS1 THRA RPP14 AC018730.1 ENSG00000258851 HIGD1AP8 ARHGAP5 TTC3 BPIFB4 ST8SIA4 ENSG00000272822 RSPH1
HAUS5 HLA-DQA2 ENSG00000283580 FNIP1 ENSG00000268070 ARX FBL GRHL2 GTF2IRD2B HOXB13 ANKRD11-AS2 TRPM3 RERE ABLIM3 THAP10 AC106053.1 MED28P3 NADK LINC02104 AC092119.2 AL450990.1 NR2F1-AS1 SYNJ1 NOL3 RANBP1
LINC00454 ENSG00000176124 BX890604.1 PARP10 ENSG00000242797 ENSG00000260927 SSR1P2 CYB5R3 CCDC28B NCALD CTH ZFC3H1 CXADR FBXL3 RABAC1 TNS1-AS1 PLEKHF2 TG TMEM278 MARK1 MAP3K9 DAB1 FGF5 FAM186B TET3
TMEM45A ZSCAN16 AKIRIN1 GRK1 AC092336.1 FXN GPAA1 ENSG00000248515 GALNT1 GRIA4 LINC01721 AC106875.2 LIX1L ENSG00000253348 FAM13A AL133304.2 AC139712.3 ENO4 LINC01915 SPATA8-AS1 MIER3 SF3A1 PLXNC1 CEP95 ENSG00000271163
ZAP70 LCN2 ENSG00000255292 ETAA1 ENSG00000229582 AC020891.2 LINC01980 SMIM20 TDRD7 LINC02525 CNPY1 ENSG00000241907 ARL6IP4 RPS6KA3 PPT2-EGFL8 PSKH1 ENSG00000219329 RUSC1-AS1 PSMC3IP DUSP23 ENSG00000238251 ENSG00000270330 MDC1 ZNF423 RNU6-841P
MYL9 ENSG00000272933 HECW1 MSANTD1 RPL31P24 CNOT12 AL008635.1 AC098850.2 ENSG00000231265 ENSG00000234076 UBE2V1P4 DNAH10 ENSG00000272139 AOAH ZNF596 F3 TYW2 NIPAL2 DNAJC10 ZNF491 METRN ENSG00000252409 AC074135.1 ENSG00000254331 PTPN14
KIF12 ENSG00000279423 ABO RAB5B BMAL1 RHCG INKA2-AS1 TMEM69 RNA5S9 NUP205 LAMC3 AC099786.3 ENSG00000266050 ENSG00000233008 ENSG00000254914 NMD3 YIPF4 CCNO-DT NHLRC4 GAN PIGH LINC01128 ILF2 DPP4 MTRFR
INKA1 AC010387.1 ATG16L1 SRBD1 ENSG00000213082 ZNRD2 ERGIC2 ENSG00000259235 TRMT9B ENSG00000228175 AC073508.3 ENSG00000265758 RNU6-137P ENSG00000260375 PPP1R1A NBR1 SPRED3 ZNF703 NRAD1 PABPC4 AC067930.1 ACTMAP SEMA4G EFNB1 ANO7
ENSG00000258741 OXNAD1 ENSG00000278206 RPS3A MPO ERCC5 SCARNA6 ZNF165 RPL21P27 ENSG00000278860 C1QBP RN7SL135P ADRA1D SGPP2 COCH FBXL9P ZNF395 ENSG00000276100 MAML2 NTRK3 RAPH1 PPM1L AC107027.3 PSMD14 YIF1A
TRUB1 RNU2-2 FBXW4P1 AL606537.1 SH2B1 ENSG00000255045 ENSG00000248092 ENSG00000272205 ENSG00000257221 RABGGTA DLG3-AS1 RAC1 SNORD121A AC007950.1 GRIN2D ANKRD11-DT ENSG00000260233 ENSG00000215326 RBSN ENSG00000249345 ENSG00000272762 HAPLN3 RPL13P5 GABRA1 NSFL1C
SLC9A8 ENSG00000279397 GEMIN5 BRSK1 RNU6-968P RPL37P20 AC120042.2 DEPDC7 RASD2 ENSG00000243276 UROD SPATA21 C9 TTLL3 LOC102723838 RRAGD FKBP10 ZNF341-AS1 ZFP36L1 DYRK1B GAS2L3 BHLHE22-AS1 NANS ASPSCR1 TRIM25
ZNF362 ENSG00000276965 SLC8B1 LINC02408 PAFAH1B2 AC007663.3 ENSG00000255330 COLEC11 AC009558.1 DPY19L2P1 ENGASE ADAM15 MROH9 ENSG00000237054 RNF186 OR2T6 RPL7P43 LYAR ENSG00000231137 LOC100652758 USP19 TNS4 AC040169.3 VCF1 SOWAHC
MEIG1 TRAPPC14 UBXN7 EMC9 PAAF1 AC005586.2 FUBP1 SYK STK32A RNF217 ENSG00000275038 RPL21 VHL AC107973.1 CALHM5 DIAPH2 CLDND1 RRM2B GK ENSG00000223768 ADGRG2 CA5B PDLIM4 AP3M1 RPL21P1
SAR1B MTND5P2 THADA ENSG00000218596 ZNF341 DNA2 ENSG00000245768 FMNL1 ENSG00000259192 ENSG00000230185 FANCG LOC100420534 AC243960.3 ARL8B ENSG00000272562 SACK1A-AS1 AP3S1 KRT86 RNU5E-6P C14orf93 STARD4 SHC4 EEF1A1P23 TZMP1 SPCS3
AC007637.1 ENSG00000272994 SP140 IFNGR1 FBXO46 RABGAP1 TAF9 AGK-DT ENSG00000215221 NAA35 RPL21P8 ENSG00000266304 SEC61A2 NRN1L RNU6-992P DUT DYNLRB1 MSH2 AL513523.3 RESP18 ENSG00000224479 CCDC32 ZNF416 AL356108.1 SF3B1
PCLO DYNC1I1 ENSG00000259874 ENSG00000270449 MIR375 SMIM12 HMGN1 UBAC2 AC073957.1 ENSG00000233203 ENSG00000280122 ACER2 ENSG00000251670 CENPL OXA1L-DT AC087301.1 SETD6 PRMT6 MID1 H2AC6 PALB2 SNORA58B TAS2R8 DTD2 DCAF5
INTS13 CNBP ALKBH5 LINC01229 ANHX ENSG00000249727 ZMAT4 CMTM5 AC040934.1 MIDEAS KIF5A PAX8 FAM89B ENSG00000277129 MAP7D2 LRR1 SNTA1 ENSG00000235237 LMOD1 OBI1-AS1 TMCC2 AC011495.3 RPL26 LHFPL4 CXCL6
B3GAT1 SACK1E ENSG00000279454 DNAJA1 PDF SLC17A5 LINC01450 LTV1 SHLD1 AC068993.2 MT-TP SLC44A3-AS1 ALDH2 MTCO3P13 ENSG00000248766 CHRNB1 GGT7 WARS1P1 PPP1R3E LACRT LYRM4-AS1 ENSG00000212163 PPAN-P2RY11 ENSG00000255198 ENSG00000244604
KCNK18 TTC23L-AS1 PLEKHG4 ENSG00000261439 CETN2 URM1 ENSG00000261886 L3MBTL1 LNC-LBCS PPP1R13L MTTP LOC124902860 PLCB2 MTPAP COL4A1 AL135905.1 ENSG00000231764 GPSM3 AC010982.1 LOC107987282 LINC00243 AL035420.3 FAM13B RNU6-317P ADNP2
KLHL9 MAPK1 DMRT3 VPS13A-AS1 GSTA3 TMEM108 TRPM7 SERPINE1 AC011481.1 FAM184A C4orf33 FLVCR1-DT GARIN1A IHO1 AC027682.6 MTHFS AC008957.2 MORF4L2 DYRK3-AS1 AL022311.1 RNU6-820P PDCD1 ENSG00000203706 LINC01068 ENSG00000234436
SREBF2 MFAP2 AP001922.2 ENSG00000226900 ENSG00000260572 AC099343.2 ENSG00000231697 ROCK2 MAN2B1 CELSR3 P4HA2 ENSG00000266117 MAPK14 AAAS SARS2 ENSG00000235280 PRR3 AC098828.2 RPL5P28 CDC50A ENSG00000228956 LGI2 LOC124900394 H2BC9 ENSG00000263293
SLC30A6-DT ENSG00000223725 PITX2 CRAMP1 ZNF879 ABCA9 RRP1B TDRD10 SLC25A10 LOC100420864 EGFL8 COL11A1 ELL3 ENSG00000267228 ENSG00000276302 HS2ST1 ENSG00000248340 TBCD CA9 ZNF684 ENSG00000269859 AC026691.1 ENSG00000281657 RGS16 ENSG00000275348
SULT1C2P2 SERPINA11 H3P30 MIR450A1 AC067930.3 RTF1 LINC00471 NDP CNTNAP5 DSCC1 B4GALNT3 ERLEC1 ENSG00000214210 RNA5SP155 AOPEP HNRNPA1P42 RAB5A ENSG00000277568 LOC105375826 RNU4-89P AC012055.1 OR4S1 C3orf80 ID3 ZNF777
ENSG00000244642 ENSG00000271576 SRI ATP2A1 EDC4 RNVU1-2 PLCG1 ANKRD50 OR14C36 TMEM200A ENSG00000231980 KAZN HNRNPF LINC01395 DNAJA4-DT GSS SSH2 ZNF101 OR2S1P MLXIP SCAT8 ZNF232-AS1 MMD2 RNU6-859P AC068724.1
DHTKD1 VPS26A AL355816.1 GHRHR PLAGL2 FNTA LINC01217 LOC124907725 AC008277.1 UBR3 ENSG00000250654 HEBP1 ENSG00000237923 ENSG00000227438 ENSG00000251405 RPL34P31 TPRKB NIPSNAP3B ENSG00000227175 TSPAN12 LINC02425 FLJ30679 XPO1 ENSG00000230459 AL021707.6
UQCC2 KRTAP5-5 ANKRD34C-AS1 RPL7AP58 RGP1 KCNC3 DNASE2B JOSD1 ENSG00000249898 SHISAL2A PANK4 ZIK1 MIR3180-5 EIF4E SORD2P ENSG00000280987 RDH10 ETF1 EXT2 CFD CRX ENSG00000272166 ANO4 ENSG00000213262 MIR1915
LINC02453 SPG11 RN7SL216P AC027088.1 ZNF438 HUPCOS AL591895.1 CDC42EP2 KIAA0753 SHMT2 SPNS1 AC090607.5 PSMC1 CALML4 RASSF10 CYB561D1 RBCK1 SLC2A4RG ENSG00000259094 CHLSN ASB13 ZNF570 DHX9 POGLUT3 MCC
SNX8 GTSF1 RAD52 ENSG00000181511 ENSG00000279840 LRRN2 LOC105375976 LOC100420019 DAP LINC01264 OIP5-AS1 RNU6-1286P GNG12-AS1 SUGT1-DT RHO AC011978.2 ENSG00000227910 CCDC178 DQX1 CRIPT AC110058.1 TBC1D8-AS1 SPATA2 AC017116.1 CNIH3-AS2
SGMS2 DDX39B FSAF1 AC104758.2 LAMTOR4 RPS21P6 TRAV13-2 GTF3C6 AC083799.1 MSANTD3 ENSG00000259404 ENSG00000255663 METAP1D RPL7AP8 LINC02039 ENSG00000235595 NSD3 ENSG00000258948 ENSG00000225807 KCNJ2 B3GALNT1 CALCR ALG9 MAP2K1 CHDH
MPV17L2 MED12L ST3GAL4 AKAP9 CAP2P1 TRIM8 USP14 RNU7-79P AC074032.1 ENSG00000277269 GNB1-DT CD200 FAM41C AL391262.1 ACAT2 RNA5SP147 ENSG00000267530 STX12 LINC01987 EPN2 EEF1A1P34 ZNF821 RNA5SP101 SNORA68 UGT3A1
ENSG00000282728 GNMT LRP3 ENSG00000258282 ENSG00000251445 SPATA31J1 HCG18 SOCS5P3 LZIC CERKL LOC105373223 PAPSS1 NEB MAMSTR WASF3 ENSG00000249330 ENSG00000213234 ARHGAP25 TNFRSF1A MRPL38 EPC1-AS1 ISY1-RAB43 LOC100533622 TUBB2A EPHA3
ABALON PRR11 SLC46A2 AC104564.3 SDK2 CELF2 IRS2 PALM3 FBXO33 AFAP1L1 GRIK1 SEC61G-DT SEC31B MIR4519 TSTD1 ADGRL1-AS1 STARD13 ENSG00000229939 ANO1 COQ7-DT SNAPC1 ENSG00000225978 FGF9 TMEFF2 OR4D1
MCM8-AS1 ARFGEF1 IFFO2 AL357874.2 CRIP2 KANSL2 ZNF638 AC005614.1 UCHL1-DT CDK5R2 UBAP2L RPS8 LOC391741 KCND1 NALF1 HYAL2 AC110769.2 CCNJL BMS1P4 RHOQ TBXAS1 PP12613 DIP2B ENSG00000226212 ACSS1
SEMA3A ENSG00000251537 DAB2 MAPKAPK5 ENSG00000254124 LOC102723831 SEC14L5 SRSF6 HFE GPR155 CPSF4L AFG2A RHEX RAB2A AF131215.5 WDR90 AP1AR LINC02432 EXOSC8 PTCH2 RNA5SP190 FGF13-AS1 AC010504.1 ALG5 ZIC1
AC097358.2 XPNPEP1 TPP2 Z93930.2 SLC7A11-AS1 CDR2 AC009268.2 PAIP1 H2AZ2 MOGAT2 RNU6-626P REXO2 ENSG00000271380 ENSG00000280755 CFH PPY LUZP6 CTDNEP1 FAM111A-DT OR52L2P GDAP1 AC022447.1 PALMD LOC401703 LOC124902338
FAM199X EGLN1 GNG12 ULK2 SUMO4 BAG2 CDRT8 SDHAF3 RNA5SP472 DMP1-AS1 KCNA10 SLC16A12-AS1 KLHL8 NDUFA13 NNAT ENSG00000271749 ERICH1 KRTAP13-1 LYPLA2 ZPR1 AL031674.1 SNRPF LHFPL3 BPIFB2 POLD1
OTX1 AC243967.3 BRINP2 RNU6-1152P RNU6-1214P SLC17A7 RPS15 SNX14 BCL2L2-PABPN1 RAP2B MIR6827 AADACL2 RPF1 AC027277.1 MANBAL RASGRF1 ATXN10 RNU4-2 DBX2 CDKN2A LOC100294713 COL16A1 INHBB AC020658.4 ENSG00000280331
WNT9A TTYH3 ENSG00000239523 AL391095.3 DUSP4 ACTR8 DIRAS1 PCDH15 GRAMD2A RACK1 TIMP3 PGM5P2 LINC03133 PEMT AC009387.1 PPIP5K2 MYH7B AC105393.2 ENSG00000228065 FANCD2 PLEKHG3 CEP170B ENSG00000276670 PIGC ENSG00000260806
GTF2A1-AS1 NEDD8-MDP1 ENSG00000279114 TMEM271 LOC105370921 CDIN1 RNF168 MCF2 LOC400036 CETN3 AC010624.2 PDE4DIPP6 H2AC10P WASHC2C ADCY7 ENSG00000239911 ENSG00000257488 CRKL G3BP1 ENSG00000279861 SATB2 AC055717.2 ACSL3 MIR3926-2 VWA8
ZNF202 AC011939.2 PRR5-ARHGAP8 CD44-DT EBP AC145207.2 LINC01485 MRM2 WDFY3 SYNE1 SNRPB2 FCRL6 APOLTP ENSG00000204055 PIAS4 AIDA REL HEPACAM2 ENSG00000176659 COL8A2 RN7SL67P SNORD26 FMO5 MUSTN1 PBLD
ENSG00000224988 ABITRAM MMP26 ENSG00000259821 ENSG00000239265 ENSG00000253887 ENSG00000234680 ENSG00000270332 PCF11 NFYB ENSG00000244619 MRNIP-DT NOXO1 NPRL2 AC018521.7 RN7SL516P SLC7A4 LEF1-AS1 SRPX ENSG00000263212 CHRNB2 GPR173 CHRNA7 NT5DC1 ENSG00000250290
RORB FAM133GP MXRA5 LTAP1 MELTF-AS1 SORT1 PPIAP46 CCDC27 ZNF304 ENSG00000248275 PDIA2 ENSG00000254271 SNHG25 ENSG00000218537 KANK1 ANGPTL8 FLNC RFXAP ARHGEF4 ENSG00000246316 FSTL3 CREG2 RNA5SP528 ENSG00000256211 AL590787.1
LINC01778 ENSG00000213076 ASB5 MYO3A RXRB LPP NOTCH1 RNU6-53P ENSG00000264772 FAM241A SUZ12 AC007423.1 ENSG00000267472 ENSG00000254262 MCMDC2 HPRT1 ENSG00000252762 STPG2 ZNHIT6 AC092143.2 PLXNB3 MCM3 ENSG00000269514 GAB2 ANXA4
DAZAP1 CLXN GRAMD1A RNU1-35P AL132655.3 ENSG00000262481 TBX3 SREBF1 ACAN GTF3C1 AC040914.1 LINC00261 GLIS2 KHDC1 UBAC1 MAL DOCK11 TRPT1 KBTBD12 ENSG00000233829 UBE4A AC137579.1 SLC38A1 ENSG00000258704 SELENOP
KRT19 TMCC3 NAT10 ENSG00000223813 LINC02873 RNU1-146P CCDC172 AVPR2 LOC100130548 LINC01931 UPK2 ZBTB44-DT PPP1R16A TFF3 ENSG00000242737 ACD MRPL53 AC026471.3 PAH ARRB2 LCIIAR IRGQ ENSG00000214301 C2orf48 RPL21P10
AC097724.1 CASP2 TGM6 TCERG1L ST6GAL2 GOLPH3 PREP SHROOM2 GNG3 ATP7A AC005392.1 CDKN3 IGSF21 RLIMP3 PUS10 IRF5P1 HSPA2 ST6GALNAC4 AL020996.1 CYREN RMDN2 FLT4 ENSG00000248587 NUP153 IRAK1BP1
HNRNPA1P17 KLHL6-AS1 CD2AP RPL17P37 MARCHF10-AS1 ENSG00000268858 LOC124902280 ENSG00000249834 MIR6508 MTMR12 HELZ2 NCK1-DT SNORD125 ATPAF2 ENSG00000231162 LINC02093 RNU7-81P ING1 SRY SYT17 EGR4 GARRE1 LINC01972 CMBL LYRM9
CTXN1 SHARPIN SOX1 ENSG00000279630 OXTR ENSG00000238029 SHOX2 DCTD RPL23A GATA3-AS1 ENSG00000229486 HOOK3 GALNT16 CPAMD8P1 ADA2 KLHL36 FOXN4 UBE4B EOLA2-DT MX1 SAMD5 ZNF763 CA3 BIRC7 ARNT
ENSG00000240960 RSAD1 FTH1 ENSG00000256633 RHOA RMP24 LOC124900554 DAXX ENSG00000262879 DENND3-AS1 KIF20B SPATA9 BTNL8 FDPS SPSB4 ENSG00000249664 AR CFAP299 XRCC2 ESRP1 AL161716.1 RNF180 GNAS CCNT2 ENSG00000269130
VPS33B-DT GPR37 UBB CCDC175 FRMD5 ATP8B1 CSRP1-AS1 ENSG00000253079 AGTPBP1 LOC105372165 GRHL3 MELTF ENSG00000225125 MAPK6 ENSG00000222210 AL663074.1 LRRC8C-DT GRIK4 ENSG00000226193 LINC02491 RNU6-97P EDRF1 ZFHX2 KLHL35 ZNF862
KIF13A ENSG00000279701 SRSF7 HSPA14 RNA5SP107 ENSG00000256081 AL390866.1 TDRD12 SBF2-AS1 ENSG00000260924 PRNP SORCS2 ENSG00000225530 PDXDC1 DHFR PSMA5 NCS1 UTS2B GNRH2 ENSG00000237987 AP001596.1 CFAP97 COA4 CDCA5 ENSG00000247324
OR52A4P RBM27 PIEZO1-AS1 TMEM71 ZKSCAN2 LRRIQ3 MECP2 DPEP1 CFAP61 CHRNA9 SNORD46 IGKV2-36 MTND1P37 KIF24 ENSG00000229738 AL132642.1 AC108751.4 LBH LHX9 CASP1 ENSG00000227803 LINC02403 WDR62 HDAC11-AS1 RNU6-606P
NMU EFR3B OAS3 LOC100131496 ENSG00000214992 UCK2 LOC124902847 SEPTIN11 PDZD2 RN7SL543P ELMOD2 DAW1 ARHGEF9 S100A6 H2BC10 DCTN1 HDAC8 ABCD1 MCTS2 RNU6-1023P IL7R ENSG00000237499 FHIT ENSG00000260641 LOC124904695
TRPC1 RPS26P27 AC110285.6 ZNF408 G3BP2 LRRTM3 ENSG00000271086 ABCD2 EPRS1 COQ4 WIF1 ENSG00000223791 CDC25C HMGN4 OR5M5P AL513412.1 FNDC1 AL592431.2 ENSG00000279326 CDK5RAP3 RNF125 ADGRE1 NRIP3-DT ENSG00000277119 LHFPL6
ZFP91 SDR39U1 TUBA3FP MIR6726 HOXB1 ENSG00000279698 RBP5 MACIR PES1 MIR3181 PACSIN3 AC016738.1 A1BG ENSG00000272273 LENG8-AS1 HOXB9 LINC01816 NF2 ASB6 ENSG00000275307 LOC124900432 MED11 UBAP1 DPY19L4 DMAC2L
PRKCH ENSG00000225447 ZC3H12C TSPAN11 AADACL3 SRSF11 RNU6-429P RNU6-744P NSUN7 RPL27P4 DHX36 AC130343.2 VAMP5 WASHC5 PRDM6-AS1 ZFP69B MSRB2 MIR3190 AC009061.1 LINC02777 ZNFX1 KCNN1 HLA-E AL513327.3 LOC105373314
CNDP2 ENSG00000269800 AC006076.1 LOC105375614 ENSG00000266149 ENSG00000277460 AC105345.1 ENSG00000225282 MTND3P12 AC010980.1 EVA1B ENSG00000267360 SLC66A1 ZNF263 SYCE1 VPS50 ENSG00000230521 ENSG00000283299 NELFE RN7SL105P ENSG00000270549 ATOH1 AL392023.1 ENSG00000273106 ANO9
TCEANC CD46P1 DENND6B POMP ENAM POLR3GL RNF126 HLA-V ZNF345 ACSL1 MIR4513 RUMY1 POLR2B CCL3-AS1 SNHG12 NACA RNU6-246P SPAST SH3KBP1 ETFRF1P1 FBXO11 GSC CTPS1 PPIAP56 ENSG00000226229
PDXP-DT SPRYD7 NEK10 AC007384.1 EZH1 LOC100132280 KRT223P ARRDC3-AS1 ENSG00000270506 LRPAP1 RGN CHD7 B3GALT6 MRPL13 ENSG00000260887 LOC101928335 ENSG00000237380 ENSG00000270969 AC055716.3 OTOG TUBG2 CAVIN1 SLC39A14 COL19A1 ENSG00000275198
TYRO3 FHIP1B ENSG00000264289 ENSG00000249562 SMC1A BICD2 ATG9A HAGHL ZNF699 FBXW12 AC009126.1 HGSNAT HTR3B RNVU1-32 KLHDC3 SGCD LRFN4 DTHD1 LOC105372480 OR5B2 HIP1 UMLILO NHSL2 PPOX AC010761.1
LINC02122 HUNK PRSS3P1 SLITRK4 ALKAL1 PIP5K1A COPS4 ENSG00000282527 KCNS2 FER1L4 QPCTL LINC02723 PLBD2 LSM8 KRT8P25 ANKRD52 LYPLAL1 TFPI DUTP7 AC004471.2 ENSG00000244561 PNMA8A GALNT3 DHX34 GRM7
SYCP3 RNA5SP62 7SK ENSG00000279125 GNAT1 TRIM59-IFT80 CCT2 PSMC5 CRLF1 ARL6IP1 MRPL14 ENSG00000250564 RNF216 PLPPR5-AS1 FAM228B ENSG00000238166 FAR1 AC104506.1 CDKN2B-AS1 ENSG00000243993 KRTAP10-8 ARTN AL035078.3 CSMD2 PAX6
TTC9 GNB3 SWT1 SCNN1G SEPTIN9 FBXO48 KIAA1614-AS1 FAM177B FHIP2B TSEN2 SLC7A5P1 ENSG00000251322 FAM120A ENSG00000271309 TSSC4 WDR83OS CLDN24 TMEM225B GTF2A1 KIF26A RPS14P10 PMM1 HUS1 STAU2-AS1 ENSG00000270670
AC084125.1 LINC01048 CAMK4 IFITM4P PLAAT5 ENSG00000283332 EHD3 SNHG20 NUP93-DT SMCHD1 PPIG AP001107.3 ZNF189 POLRMTP2 SMARCC2 OCIAD1 AC008738.6 ICE1 IL12A LINC02837 FRMD3-AS1 CDC42 LINC01686 AC009623.2 GJB4
RNU4-16P PRRG3 AL355497.2 CISD2 Z95114.4 RAB33B-AS1 ENSG00000263709 KMT2C FMO4 ENO1 ZNF232 MINDY1 ENSG00000259334 PEX39 CDH7 RPL35P3 RESF1 FAM47E-STBD1 RNU6-2 FAM114A2 CSTL1 RNU6-844P SRD5A3-AS1 RNF5 MIR4790
PGLS EIF3J KLHL12 ENSG00000227857 GRIK5 LINC02052 DCUN1D1 SLC35E1 AC010761.6 FAIM2 LOC105375268 RBMS3-AS1 SLC66A2P1 AL121988.1 LGR4 OSBPL10-AS1 MZT1 NOL9 LINC03062 SNAP29 LINC03008 RDH11 ENSG00000228274 EPB41L4B DUOX1
